Organism: Sus scrofa
Source: Gene Ontology annotations
Aspect: biological process
Evidence codes: IEA electronic annotation

Genes annotated directly (1):
- OAS1 (2'-5'-oligoadenylate synthetase 1): involved in, IEA

GO term: negative regulation of IP-10 production
Any process that stops, prevents, or reduces the frequency, rate, or extent of production of IP-10.
Identifier: GO:0071659
Synonyms: negative regulation of chemokine (C-C motif) ligand 10 production; negative regulation of CXCL10 production
Parent terms: is a negative regulation of chemokine production; is a regulation of IP-10 production
Regulates: negatively regulates IP-10 production
